Transcription factor: ZNF566 (zinc finger protein 566)
Species: Homo sapiens
Database: ChEA3 tissue library, all tissues
Content: genes co-expressed with the factor in samples of this tissue

Co-expressed genes (300):
TCF23, ZBTB8B, AP4S1, BNIP3P28, ZNF891, SLC35E3, ZNF713, CCDC90B, ZNF70, RP11-111M22.2, RP11-307A17.2, KCTD19, ZNF844, ZNF793, CCDC38, TMEM213, ZBTB8A, TSLIG3C, PCBD2, ZNF382, C2orf92, RPS6KA5, RP5-1000K24.2, PPP5D1P, ZBTB25,
ZNF738, CA5A, ZNF430, ZNF835, RNFT2, RP11-286N22.8, CDKL5, CTC-281F24.3, RILPL1, SAG, PDE6A, YWHAQP5, TMEM105, AC016712.1, MCF2L2, ZNF567, AP006285.1, AP006285.2, IZUMO2, PCDHA4, KCNG4, ORC4, ZNF556, OLA1P3, FAM221A,
RP11-503N18.5, MPV17L, USHBP1, ADGRD2, SEPTIN14, OPRD1, TUT4, TRIM73, ZNF714, GABPB2, CABP4, ZNF674, NCMAP, SPRYD4, AC111200.2, OPHN1, FOXL2NB, ZNF850, CMB9-22P13.1, ZNF626, ZNF785, ZNF431, CATSPERB, RP11-169L17.3, C4orf36,
PTBP2, AL354828.2, AL353898.1, HCAR1, PTGR2, HERC2P5, MORN3, AC110926.4, CTD-2521M24.4, LLNLF-187D8.1, ZNF506, C2orf81, FBXO48, HERC2P8, MTND4P30, ZNF419, TRIM72, WTIP, RP11-15G8.1, KB-1980E6.2, TMEM192, PGBD4, ZNF99, SEC14L6, SLC25A16,
NUGGC, GEMIN6, PKD1L2, KLHL33, C17orf75, NPFFR1, TRMT10B, ABCA9, C5AR2, GNRHR2, GSTO2, SRGAP3, ZNF347, GRAMD4P3, MRPL48, C18orf32, MPLKIP, GTF2IRD2, PAAF1, ZNF26, PDZD7, FAM227A, TRAPPC2, ZNF383, RP11-229P13.2,
METTL2B, EXOSC6, AGO3, RP11-2I17.1, ZNF675, GSTT4, ACBD7, EFCAB11, ZNF442, SLC9A4, CEACAM22P, ARL17B, MSANTD1, RPS20P22, MRPL42, RP11-153M7.3, F2RL3, CATSPERG, UBXN2A, ZNF8, ZNF665, RP11-44D5.1, YIPF4, PCDHB1, ASPA,
ZFP28, DMAC2L, ASB3, ZNF669, OLA1P2, CRYZL1, P2RX5-TAX1BP3, C12orf60, SUZ12P1, RP11-586D19.1, MGAT4C, PDE4C, ZNF426, PCDHB13, THAP6, ZNF726, ZNF273, OR7D2, RP5-1047A19.6, RP11-74M13.4, PCDHGA8, SCAND2P, METTL21A, GTF2IP7, RP11-270M14.1,
AC004953.1, DDX50P1, RP5-961K14.2, HINFP, DENND2C, TCTN1, CFAP97D1, TMEM68, CYB5R5, GSG1, DAND5, ZNF557, AC156455.2, TMEM266, SMIM31, TOGARAM2, DLEU1, SPATA6L, CTC-471F3.5, SLC36A2, CCDC122, SCAI, TTC7B, C15orf40, ZNF397,
ZNF573, RP11-515E23.1, ELOCP33, TMEM78, LINC02210, CATSPER2, CTD-2542C24.2, DNAJC28, GPALPP1, METTL6, RP11-339B9.1, OPA3, CTD-2547L16.3, MOGAT3, PRR3, BCAS4, GPR82, RP5-1198O20.5, CYP3A43, TVP23A, RP13-130D24.1, CCNB3P1, LDHAL6CP, HNRNPA1P54, NMNAT1,
ARHGAP28, PLA2G2C, ZNF527, ZNF814, RUFY2, ZNF283, KRTAP9-6, CNR2, FAAP24, ZNF716, CCDC30, ZNF260, ZKSCAN3, ZNF788P, NOS1, CRYBB2P1, AC073065.3, RP11-382D8.5, FGF13, RP11-646I6.3, CXADR, DOCK8-AS1, POP5, CFAP92, ZNF100,
SHISA9, SRP9, SMIM8, ABHD18, C1orf167, RPP14, FUT1, RP11-231P20.2, RP11-177B4.1, COX6B2, RPAIN, PCDHA6, ZNF20, CMC2, AMD1P4, PCDH11Y, CD200, CSPG4P12, RP11-680E19.1, MDS2, BCL2L14, DZANK1, XPNPEP3, TSPAN10, ZNF157,
RPLP0P2, FER1L5, SLC35A3, C9orf85, ZNF300, HTR1D, PCDHA9, ZNF519, EIF4E, LHFPL5, ZNF587, SCRG1, XKR9, CTD-2369P2.10, TCEANC2, CRPPA, CTD-2554C21.2, ZNF774, CCDC158, ATP1A4, CPT1C, LRRC57, ATP5MGL, BCL2L15, FAM9C
